Organism: Drosophila melanogaster
Source: FlyBase metabolic pathways

Iron-sulfur cluster assembly (20):
- ABCB7 (ATP binding cassette subfamily B member 7)
- bcn92 (bcn92)
- CG13667 (uncharacterized protein)
- CG17683 (uncharacterized protein)
- CG8043 (uncharacterized protein)
- Ciao1 (Ciao1)
- CIAPIN1 (Cytokine induced apoptosis inhibitor 1)
- dare (defective in the avoidance of repellents)
- Fdx1 (Ferredoxin 1)
- fh (frataxin)
- galla-2 (galla-2)
- Grx5 (Glutaredoxin 5)
- Hsc20 (Heat shock protein cognate 20)
- Hsc70-5 (Heat shock protein 70 cognate 5)
- IscU (Iron-sulfur cluster assembly enzyme)
- Mms19 (Mms19)
- ND-ACP (NADH dehydrogenase (ubiquinone) acyl carrier protein)
- Nfs1 (Nfs1 cysteine desulfurase)
- Nubp1 (NUBP iron-sulfur cluster assembly factor 1)
- Nubp2 (NUBP iron-sulfur cluster assembly factor 2)

Heme biosynthesis (11):
- Alas (Aminolevulinate synthase)
- CG3803 (uncharacterized protein)
- CG5532 (uncharacterized protein)
- Coprox (Coproporphyrinogen oxidase)
- Cox10 (Cytochrome c oxidase assembly factor 10)
- FeCH (Ferrochelatase)
- Hmbs (Hydroxymethylbilane synthase)
- Pbgs (Porphobilinogen synthase)
- Ppox (Protoporphyrinogen oxidase)
- Urod (Uroporphyrinogen decarboxylase)
- Uros1 (Uroporphyrinogen III synthase 1)

Ubiquinone biosynthesis (14):
- CG17221 (uncharacterized protein)
- CG9410 (uncharacterized protein)
- Coq2 (Coenzyme Q biosynthesis protein 2)
- Coq3 (Coenzyme Q3)
- Coq4 (Coenzyme Q4)
- Coq5 (Coenzyme Q5)
- Coq6 (Coenzyme Q6)
- Coq7 (Coenzyme Q7)
- Coq8 (Coenzyme Q8)
- Coq9 (Coenzyme Q9)
- dare (defective in the avoidance of repellents)
- Fdx1 (Ferredoxin 1)
- Pdss2 (Decaprenyl diphosphate synthase subunit 2)
- qless (qless)

Mo-molybdopterin cofactor biosynthesis (7):
- cin (cinnamon)
- mal (maroon-like)
- Mocs1 (Molybdenum cofactor synthesis 1)
- Mocs2A (Molybdenum cofactor synthesis 2A)
- Mocs2B (Molybdenum cofactor synthesis 2B)
- Nfs1 (Nfs1 cysteine desulfurase)
- Uba4 (Ubiquitin-like activating enzyme 4)

Nad(+) biosynthesis via the salvage pathway (9):
CG12016, CG7943, Naam, Nadk1a, Nadk1b, Nadk2, Nadsyn, Naprt, Nmnat

Pathway: Cofactors, carriers and vitamin metabolism (COCAVIT)
Identifier: FBgg0002135
Child terms with annotated genes: Iron-sulfur cluster assembly (FESCA) (20); Heme biosynthesis (HEMBS) (11); Ubiquinone biosynthesis (UBIQS) (14); Mo-molybdopterin cofactor biosynthesis (MOBCOB) (7); Nad(+) biosynthesis via the salvage pathway (NADSAL) (9)
